# FGFR -> AP-1/CREB/CREBBP/ELK/SRF/MYC Signaling

Organism: Homo sapiens
Source: Enrichr library Elsevier Pathway Collection
Set type: genes taking part in a curated pathway
Resource: http://www.transgene.ru/disease-pathways/

Genes (54):
RASGRP1 JUN GRB2 MAPK1 CDC42 MAPK14 MAP2K6 FGF23 FGFR2 MAPKAPK2 ELK4 FOS CREBBP ELK1 RAC1 SOS1 PAK1 MAP3K11 CREB1 MAPK10 MAP2K1 MAP2K3 SRF FGF3 MAPK8
FGF18 ITPR1 FGF9 FGFR1 FGF6 SHC1 RASGRF1 PLCG1 RAF1 FGF10 PTK2B FGF7 SRC FGF1 MAP2K7 MAPK3 FGF2 FGF8 PDPK1 MYC MAP2K4 FGF5 MAPK9 FGF4 RPS6KA5
MAP3K1 MAP2K2 VAV2 MAPKAPK3
